# interleukin-2 receptor complex

Organism: Rattus norvegicus
Source: Gene Ontology annotations
Aspect: cellular component
Evidence codes: IEA electronic annotation; ISO sequence orthology

A protein complex that binds interleukin-2; comprises alpha, beta, and gamma subunits.

Genes annotated directly (4):
- Il2rb (interleukin 2 receptor subunit beta): part of, ISO
- Il2rg (interleukin 2 receptor subunit gamma): part of, ISO
- Il2 (interleukin 2): part of, IEA; ISO
- Il2ra (interleukin 2 receptor subunit alpha): part of, IEA; ISO

Identifier: GO:0005893
Synonyms: IL-2 receptor complex
Parent terms: is a plasma membrane signaling receptor complex
